POGK (pogo transposable element derived with KRAB domain)
Homo sapiens, ChEA3 tissue library, prostate

Content: genes co-expressed with the factor in samples of this tissue

Co-expressed genes (300):
PARP1, DHX9, DARS2, NUP133, NEK2, AHCTF1, TIMELESS, DTL, EPRS1, LIN9, NUF2, TFRC, LMNB1, FH, CACYBP, CENPF, CBX1, CDCA2, LARS2, FIGNL1, HSPD1, SPRTN, PPAT, CCT3, TCP1,
KPNB1, FBXO45, UBR7, PBK, ARHGAP19, DDX21, UHMK1, CCT2, NOL11, PAICS, NUP205, CENPU, IARS2, DHFR, CAPRIN1, MCM10, CDC25A, ZNF887P, CNOT9, IPO9, NCAPD2, TSR1, XPO7, TAF5, SF3B3,
POLR1B, PLK4, TOPBP1, URB2, BUB1B, SET, FOXM1, TOMM40L, RBBP5, RAD54B, ZNF595, CKAP5, TAF5L, CS, FANCD2, CDC6, RUVBL1, RFC5, CENPH, XRCC5, GMPS, HNRNPF, CLPB, NUCKS1, FANCI,
COIL, NOLC1, E2F8, KIF4A, ILF2, HMMR, CCT6A, SUPT16H, METTL13, SCML2, TMPO, STIP1, DNAJC22, SMC1A, HNRNPA1, EME1, DHX33, CBX3, HJURP, GTPBP4, DCLRE1A, DLAT, HEATR1, UBE2T, NEMP1,
ZFP91, IPO7, NOP2, UCK2, MASTL, HMGN1, ERCC6L, CCNA2, PTMA, NUSAP1, DSCC1, INCENP, TEDC2, RFC2, NAA50, IMPDH2, SRSF1, MCMBP, SPAG5, TRMT10C, ARHGAP11A, ZFP1, PGAM5, DNA2, CBX2,
TMEM97, ACTL6A, PA2G4, BRCA1, CIP2A, NUDT21, NDC1, E2F3, DDIAS, HDAC2, MRM2, POLR2B, PTGES3, BRI3BP, RP11-564D11.3, JPT1, BPNT1, GTSE1, TIPRL, WDR82, TADA1, KIF15, EIF4A1, RACGAP1, PDCD11,
RPAP3, CCT8, NETO2, KIF14, YWHAE, ZNF92, MCM4, LRRC37A9P, EXO1, TICRR, FEN1, NUP88, BUD13, HDGF, SSRP1, CDK1, NAT10, PPIA, KIFC1, SF3B2, HASPIN, TNPO3, ESCO2, NOP14, GAS2L3,
MCM7, WDHD1, NDUFS2, MTHFD1, LBR, POLQ, KNL1, MTA2, CDK2, ZW10, ALYREF, HNRNPA1P16, TOR3A, NSL1, BRIX1, CCT5, AFG3L2, RBBP9, DBF4, NUP160, ZNF367, XRCC6, TUBB, CKAP2L, MTFR1,
MRPS35, PRMT5, TSSK5P, FASTKD5, PRC1, RPA1, CCNE2, PANK1, FARSB, UBE3C, TDG, HNRNPK, SPDL1, HNRNPL, DDX12P, KIFBP, SNAP47, TTK, MIS18A, RDM1, CCNF, NAIF1, SMKR1, SUPV3L1, KIF11,
NCAPG2, WDR3, CNOT7, UCHL5, ATP5MF-PTCD1, CDC23, SRP9, RFC4, STK26, CCSAP, BIRC5, KPNA2, DBR1, MCM2, CDC25C, FTSJ3, PDSS1, RBM8A, RRM1, ZNF232, GINS1, CCNB1, AIFM1, NCAPG, MAD2L1,
RAD51AP1, CHEK1, GEMIN5, SERBP1, MRPS16, ECT2, UTP18, MAK16, PSMC3, C1QBP, PFKM, TTF2, XPO1, HLTF, MLLT10P1, LARP4, RP11-313J2.1, FBXO28, TMEM183A, NABP2, TRMT1L, UMPS, TMEM106C, KLHL12, KARS1,
MRPL24, GTF2H3, MARS2, POLR3B, SAPCD2, C4orf46, OR8A1, PRIM1, NCAPH, SLC25A15, BAZ1B, RFC3, NUP210, UBE2S, MRPL19, SNW1, YWHAG, HIRIP3, TCF19, DDX1, MLH1, TAF1A, BAG5, POC1A, SEPHS1
